meiotic spindle formation (spindle phase two)
Schizosaccharomyces pombe, Gene Ontology annotations

The spindle organization process in which the spindle is maintained at a constant length during meiotic metaphase.

Identifier: GO:0140642
Parent terms: is a meiotic spindle assembly
Aspect: biological process
Evidence codes: IMP mutant phenotype

Genes annotated directly (2):
- ase1 (antiparallel microtubule cross-linking factor Ase1): involved in, IMP PMID:32723864
- klp2 (kinesin-14 family minus-end directed microtubule motor Klp2): involved in, IMP PMID:32723864
